microRNA set: muscle cell differentiation (GO:0042692)
Species: Mus musculus
Database: miEAA, GO Annotations indirect mature

microRNAs (11):
- mmu-miR-182-5p
- mmu-miR-192-5p
- mmu-miR-124-3p
- mmu-miR-9-5p
- mmu-miR-155-5p
- mmu-miR-181a-5p
- mmu-miR-425-5p
- mmu-miR-5098
- mmu-miR-24-3p
- mmu-miR-344b-3p
- mmu-miR-17-5p
